Organism: Homo sapiens
Source: miEAA, GO Annotations indirect mature

microRNAs (30):
- hsa-let-7b-5p
- hsa-miR-106a-3p
- hsa-miR-122-3p
- hsa-miR-124-3p
- hsa-miR-128-3p
- hsa-miR-1281
- hsa-miR-181a-5p
- hsa-miR-1976
- hsa-miR-208a-5p
- hsa-miR-208b-5p
- hsa-miR-26b-5p
- hsa-miR-296-3p
- hsa-miR-30c-5p
- hsa-miR-3121-5p
- hsa-miR-335-5p
- hsa-miR-342-3p
- hsa-miR-375-3p
- hsa-miR-382-5p
- hsa-miR-4279
- hsa-miR-4485-5p
- hsa-miR-450b-5p
- hsa-miR-4705
- hsa-miR-4719
- hsa-miR-4722-3p
- hsa-miR-543
- hsa-miR-590-3p
- hsa-miR-6727-3p
- hsa-miR-6747-3p
- hsa-miR-6778-3p
- hsa-miR-6782-3p

microRNA set: apicolateral plasma membrane (GO:0016327)
